GO term: wobble position ribose methylation
Species: Homo sapiens
Database: Gene Ontology annotations
Description: The process in which the ribose base of the nucleotide at position 34 in the anticodon of a tRNA is post-transcriptionally methylated at the 2'O position.
Identifier: GO:0002130
Parent terms: is a tRNA nucleoside ribose methylation
Aspect: biological process
Evidence codes: IBA biological aspect of ancestor; IDA direct assay

Genes annotated directly (2):
- FTSJ1 (FtsJ RNA 2'-O-methyltransferase 1): involved in, IDA PMID:32558197; IBA
- WDR6 (WD repeat domain 6): involved in, IDA PMID:32558197
